abnormal parasympathetic system morphology
Mus musculus, Mouse Genome Informatics, Mammalian Phenotype annotations of single-gene genotypes

any structural anomaly of the part of the autonomic nervous system that innervates smooth muscle, cardiac muscle and glands and generally acts to conserve resources and restore homeostasis, often with effects reciprocal to the sympathetic nervous system

Identifier: MP:0001033
Synonyms: abnormal cholinergic system morphology; abnormal craniosacral system morphology; abnormal somatic parasympathetic system morphology
Parent terms: is a abnormal autonomic nervous system morphology
Child terms with annotated genes: abnormal parasympathetic ganglion morphology (9); abnormal parasympathetic neuron morphology (3); abnormal parasympathetic postganglionic fiber morphology (3); abnormal pre-Botzinger complex morphology (2)

Genes whose perturbation gives this phenotype (1):
- Gfra1 (glial cell line derived neurotrophic factor family receptor alpha 1): Gfra1<tm1Bjh>/Gfra1<tm1Bjh> PMID:11069590

Further genes annotated to more specific terms (11):
- Ascl1 (achaete-scute family bHLH transcription factor 1)
- Cpeb2 (cytoplasmic polyadenylation element binding protein 2)
- Dbx1 (developing brain homeobox 1)
- Gfra2 (glial cell line derived neurotrophic factor family receptor alpha 2)
- Kdm6b (KDM1 lysine (K)-specific demethylase 6B)
- Neurog2 (neurogenin 2)
- Nrtn (neurturin)
- Otx2 (orthodenticle homeobox 2)
- Phox2a (paired-like homeobox 2a)
- Phox2b (paired-like homeobox 2b)
- Ret (ret proto-oncogene)
